# positive regulation of prostaglandin secretion

Organism: Canis lupus familiaris
Source: Gene Ontology annotations
Aspect: biological process
Evidence codes: IEA electronic annotation

Any process that activates or increases the frequency, rate or extent of the regulated release of a prostaglandin from a cell.

Genes annotated directly (1):
- MIF (macrophage migration inhibitory factor): involved in, IEA

Further genes annotated to more specific terms (1):
TNFRSF11A

Identifier: GO:0032308
Synonyms: up regulation of prostaglandin secretion; up-regulation of prostaglandin secretion; upregulation of prostaglandin secretion
Parent terms: is a positive regulation of icosanoid secretion; is a regulation of prostaglandin secretion; is a positive regulation of secretion by cell
Regulates: positively regulates prostaglandin secretion
Child terms with annotated genes: positive regulation of fever generation by positive regulation of prostaglandin secretion (1)
